# GOBP_TISSUE_REGENERATION

Organism: Mus musculus
Source: MSigDB 2026.2.Mm, GO biological process

tissue regeneration

Members (97):
- 9630013A20Rik (RIKEN cDNA 9630013A20 gene)
- Abcb1a (ATP-binding cassette, sub-family B member 1A)
- Abcb1b (ATP-binding cassette, sub-family B member 1B)
- Abcc1 (ATP-binding cassette, sub-family C member 1)
- Abcg2 (ATP binding cassette subfamily G member 2 (Junior blood group))
- Abhd17a (abhydrolase domain containing 17A)
- Akirin1 (akirin 1)
- Anxa1 (annexin A1)
- Apoa5 (apolipoprotein A-V)
- Apod (apolipoprotein D)
- Ascl3 (achaete-scute family bHLH transcription factor 3)
- B4galnt2 (beta-1,4-N-acetyl-galactosaminyl transferase 2)
- Bcl9 (B cell CLL/lymphoma 9)
- Bin3 (bridging integrator 3)
- Capn3 (calpain 3)
- Ccn3 (cellular communication network factor 3)
- Ccnb1 (cyclin B1)
- Cd36 (CD36 molecule)
- Cd81 (CD81 antigen)
- Cd9 (CD9 antigen)
- Cdkn1a (cyclin dependent kinase inhibitor 1A)
- Cdkn1b (cyclin dependent kinase inhibitor 1B)
- Cflar (CASP8 and FADD-like apoptosis regulator)
- Col6a1 (collagen, type VI, alpha 1)
- Cpq (carboxypeptidase Q)
- Dag1 (dystroglycan 1)
- Dicer1 (dicer 1, ribonuclease type III)
- Dmd (dystrophin, muscular dystrophy)
- Dusp10 (dual specificity phosphatase 10)
- Dysf (dysferlin)
- Eppk1 (epiplakin 1)
- Erbb4 (erb-b2 receptor tyrosine kinase 4)
- Ezh2 (enhancer of zeste 2 polycomb repressive complex 2 subunit)
- Fbxw10 (F-box and WD-40 domain protein 10)
- Fgf10 (fibroblast growth factor 10)
- Fkrp (fukutin related protein)
- Fzd7 (frizzled class receptor 7)
- Fzd9 (frizzled class receptor 9)
- Gap43 (growth associated protein 43)
- Gata4 (GATA binding protein 4)
- Gja1 (gap junction protein, alpha 1)
- Gjd4 (gap junction protein, delta 4)
- Gnat1 (G protein subunit alpha transducin 1)
- Gnat2 (G protein subunit alpha transducin 2)
- Gpx1 (glutathione peroxidase 1)
- Hdgfl2 (HDGF like 2)
- Hopx (HOP homeobox)
- Ifrd1 (interferon-related developmental regulator 1)
- Igf1 (insulin-like growth factor 1)
- Igfbp1 (insulin-like growth factor binding protein 1)
- Igsf10 (immunoglobulin superfamily, member 10)
- Klf5 (Kruppel-like transcription factor 5)
- Kpna1 (karyopherin subunit alpha 1)
- Large1 (LARGE xylosyl- and glucuronyltransferase 1)
- Lgr6 (leucine-rich repeat-containing G protein-coupled receptor 6)
- Mapk1 (mitogen-activated protein kinase 1)
- Mapk14 (mitogen-activated protein kinase 14)
- Mcub (mitochondrial calcium uniporter dominant negative beta subunit)
- Mdk (midkine)
- Mir489 (microRNA 489)
- Mir675 (microRNA 675)
- Mir682 (microRNA 682)
- Mstn (myostatin)
- Mustn1 (musculoskeletal, embryonic nuclear protein 1)
- Myf6 (myogenic factor 6)
- Mymk (myomaker, myoblast fusion factor)
- Mymx (myomixer, myoblast fusion factor)
- Myod1 (myogenic differentiation 1)
- Myoz1 (myozenin 1)
- Nfix (nuclear factor I/X)
- Ninj1 (ninjurin 1)
- Ninj2 (ninjurin 2)
- Notch1 (notch 1)
- P2rx5 (purinergic receptor P2X, ligand-gated ion channel, 5)
- Pax7 (paired box 7)
- Plau (plasminogen activator, urokinase)
- Plg (plasminogen)
- Postn (periostin, osteoblast specific factor)
- Ppard (peroxisome proliferator activator receptor delta)
- Ptgfrn (prostaglandin F2 receptor negative regulator)
- Ptn (pleiotrophin)
- Ptpn12 (protein tyrosine phosphatase, non-receptor type 12)
- Selenon (selenoprotein N)
- Serpine1 (serine (or cysteine) peptidase inhibitor, clade E, member 1)
- Snhg15 (small nucleolar RNA host gene 15)
- Sox15 (SRY (sex determining region Y)-box 15)
- Spaar (small regulatory polypeptide of amino acid response)
- Stx11 (syntaxin 11)
- Synb (syncytin b)
- Tarbp2 (TARBP2, RISC loading complex RNA binding subunit)
- Tmem18 (transmembrane protein 18)
- Tmem182 (transmembrane protein 182)
- Vps54 (VPS54 GARP complex subunit)
- Wnt10b (WNT family member 10B)
- Wnt7a (WNT family member 7A)
- Xirp1 (xin actin-binding repeat containing 1)
- Yap1 (yes-associated protein 1)

Exact source: GO:0042246
